hus1
Homo sapiens, Harmonizome dataset GeneRIF Biological Term Annotations

HUS1 checkpoint homolog (S. pombe). The protein encoded by this gene is a component of an evolutionarily conserved, genotoxin-activated checkpoint complex that is involved in the cell cycle arrest in response to DNA damage. This protein forms a heterotrimeric complex with checkpoint proteins RAD9 and RAD1. In response to DNA damage, the trimeric complex interacts with another protein complex consisting of checkpoint protein RAD17 and four small subunits of the replication factor C (RFC), which loads the combined complex onto the chromatin. The DNA damage induced chromatin binding has been shown to depend on the activation of the checkpoint kinase ATM, and is thought to be an early checkpoint signaling event. Alternative splicing results in multiple transcript variants. [provided by RefSeq, Feb 2011] (NCBI Entrez Gene Database, 3364)

Set type: biological term
Association: gene-biological term associations from literature-supported statements describing functions of genes
Measurement: association by literature curation

Genes (13):
BRCA1, CDKN2A, ERCC4, GADD45A, H2AX, HUS1, HUS1B, MRE11, PER2, RAD1, RAD17, RAD9A, RB1
